KIF1B (Homo sapiens): relations recorded in curated interaction databases

KIF1B interacts with ACTB (BioGRID) [PMID 34079125]; ACTN1 (BioGRID) [PMID 35831314]; ACTN4 (BioGRID) [PMID 35831314]; ADAMTSL4 (IntAct) [PMID 32814053]; AGA (IntAct) [PMID 32814053]; AKTIP (BioGRID) [PMID 29395067]; ANKRD13D (IntAct) [PMID 32814053]; ANP32B (IntAct) [PMID 32814053]; ANXA8 (IntAct) [PMID 32814053]; APBA1 (BioGRID) [PMID 33961781]; APP (IntAct/BioGRID) [PMID 16301330, 32814053]; AQP8 (IntAct) [PMID 32814053]; ARHGAP1 (HPRD) [PMID 14697242]; ARK2N (BioGRID) [PMID 22863883]; ARL10 (BioGRID) [PMID 35844135]; ARNT2 (IntAct) [PMID 32814053]; ASB3 (IntAct) [PMID 32814053]; ASB9 (IntAct) [PMID 32814053]; ASCL4 (IntAct) [PMID 32814053]; ASIC4 (IntAct) [PMID 32814053]; ATG10 (IntAct) [PMID 32814053]; ATP6V1B1 (IntAct) [PMID 32814053]; BAG6 (IntAct) [PMID 32814053]; BAIAP2 (IntAct) [PMID 32814053]; BAK1 (IntAct) [PMID 32814053].
KIF1B interacts with BATF (IntAct) [PMID 32814053]; BCAR1 (IntAct) [PMID 28007913]; BCL2L13 (IntAct) [PMID 32814053]; BECN1 (IntAct) [PMID 32814053]; BIN2 (IntAct/BioGRID) [PMID 28514442, 33961781]; BMF (IntAct) [PMID 32814053]; BRCA1 (BioGRID) [PMID 14578343]; BRK1 (IntAct) [PMID 32814053]; BRME1 (IntAct) [PMID 32814053]; BRWD1 (IntAct) [PMID 32814053]; BYSL (BioGRID) [PMID 29395067]; C11orf54 (IntAct) [PMID 32814053]; C17orf49 (IntAct) [PMID 32814053]; C1orf216 (IntAct) [PMID 32814053]; C8orf48 (IntAct) [PMID 32814053]; CALM1 (BioGRID) [PMID 15840729, 33961781, 35271311]; CALM2 (BioGRID) [PMID 15840729, 33961781, 35271311]; CALM3 (BioGRID) [PMID 15840729, 33961781, 35271311]; CAMK1G (IntAct) [PMID 32814053]; CAMKK1 (IntAct) [PMID 32814053]; CAPNS1 (BioGRID) [PMID 35831314]; CASK (BioGRID) [PMID 29395067]; CAV3 (IntAct/BioGRID) [PMID 28514442, 33961781]; CBY1 (IntAct/BioGRID) [PMID 27173435]; CCDC141 (IntAct) [PMID 32814053].
KIF1B interacts with CCDC17 (IntAct) [PMID 32814053]; CCDC196 (IntAct) [PMID 32814053]; CCDC6 (BioGRID) [PMID 33961781]; CCDC9 (IntAct/BioGRID) [PMID 29395067, 32814053]; CDC23 (IntAct) [PMID 32814053]; CEP170 (DIP) [PMID 20386726]; CEP192 (BioGRID) [PMID 29395067]; CEP350 (BioGRID) [PMID 29395067]; CERS2 (IntAct) [PMID 20195357]; CETN1 (IntAct/BioGRID) [PMID 28514442, 33961781]; CFAP100 (IntAct) [PMID 32814053]; CGN (IntAct/BioGRID) [PMID 27173435]; CHP1 (HPRD) [PMID 12204119]; CIAO2B (IntAct) [PMID 32814053]; CLASP1 (IntAct) [PMID 20852589]; CLASP2 (DIP) [PMID 20386726]; CLINT1 (IntAct) [PMID 32814053]; CLIP3 (IntAct) [PMID 32814053]; CLIP4 (IntAct/BioGRID) [PMID 23414517]; CNST (IntAct) [PMID 32814053]; COG8 (IntAct) [PMID 32814053]; CPEB1 (HPRD) [PMID 12629046]; CRLF3 (IntAct) [PMID 32814053]; CRYAA (IntAct) [PMID 32814053]; CSDE1 (BioGRID) [PMID 29395067].
KIF1B interacts with CSNK1A1 (BioGRID) [PMID 27684187]; CSNK2A1 (BioGRID) [PMID 35271311]; CSNK2A2 (IntAct/BioGRID) [PMID 26496610]; CTIF (BioGRID) [PMID 29395067]; CXorf38 (IntAct) [PMID 32814053]; CYB5A (IntAct) [PMID 32814053]; CYFIP1 (IntAct) [PMID 32814053]; DCAF8 (IntAct) [PMID 32814053]; DCTN1 (BioGRID) [PMID 34079125]; DCTN2 (BioGRID) [PMID 34079125]; DDX3X (BioGRID) [PMID 29395067]; DENND1A (IntAct/BioGRID) [PMID 27173435]; DIRAS3 (BioGRID) [PMID 34079125]; DLG1 (IntAct/BioGRID/HPRD) [PMID 12097473, 24550280, 29395067]; DLG2 (HPRD) [PMID 16637659]; DLG3 (HPRD) [PMID 16637659]; DLG4 (IntAct/HPRD) [PMID 12097473]; DLGAP2 (IntAct) [PMID 32814053]; DMRTA1 (IntAct) [PMID 32814053]; DOK3 (IntAct) [PMID 32814053]; DPYSL4 (IntAct) [PMID 32814053]; DPYSL5 (IntAct) [PMID 32814053]; DSCR4 (IntAct) [PMID 35914814]; DVL3 (IntAct) [PMID 32814053]; DYSF (IntAct/BioGRID) [PMID 23414517].
KIF1B interacts with ECPAS (BioGRID) [PMID 20682791]; EED (IntAct) [PMID 32814053]; EEF1A1 (IntAct/BioGRID/HPRD) [PMID 16169070]; EIF3F (IntAct) [PMID 32814053]; EIF4A1 (IntAct/BioGRID) [PMID 28514442, 29395067]; EIF4E2 (IntAct/BioGRID) [PMID 27173435]; ELAVL1 (BioGRID) [PMID 19322201]; ENO1 (BioGRID) [PMID 23414517]; EPS8L2 (IntAct) [PMID 32814053]; ERCC8 (IntAct) [PMID 32814053]; ESM1 (IntAct) [PMID 32814053]; ESRP1 (IntAct) [PMID 32814053]; EVI5 (DIP) [PMID 20386726]; EYA3 (IntAct) [PMID 32814053]; FABP7 (IntAct) [PMID 32814053]; FAM117B (IntAct) [PMID 32814053]; FAM120A (BioGRID) [PMID 29395067]; FAM120C (BioGRID) [PMID 29395067]; FAM135B (IntAct) [PMID 32814053]; FAM163A (IntAct) [PMID 32814053]; FAM98C (IntAct) [PMID 32814053]; FAM9A (IntAct) [PMID 32814053]; FANCG (IntAct) [PMID 32814053]; FANK1 (IntAct) [PMID 32814053]; FASTKD1 (IntAct) [PMID 32814053].
KIF1B interacts with FBLN5 (BioGRID) [PMID 33961781]; FBP2 (IntAct) [PMID 32814053]; FEZ2 (IntAct) [PMID 32814053]; FHIP1A (BioGRID) [PMID 29395067]; FHIP2A (IntAct/BioGRID) [PMID 34882091]; FHIP2B (IntAct/BioGRID) [PMID 34882091]; FMR1 (IntAct) [PMID 31413325]; FOSL1 (IntAct) [PMID 32814053]; FTL (BioGRID) [PMID 33961781]; FUBP3 (BioGRID) [PMID 29395067]; GALNT6 (IntAct) [PMID 32814053]; GATA1 (IntAct) [PMID 32814053]; GFOD1 (IntAct) [PMID 32814053]; GIGYF1 (IntAct/BioGRID) [PMID 27173435]; GIPC1 (BioGRID/HPRD) [PMID 10198040]; GLI4 (IntAct) [PMID 32814053]; GOLGA2P5 (IntAct) [PMID 32814053]; GOPC (IntAct/BioGRID) [PMID 28514442, 33961781]; GPANK1 (IntAct) [PMID 32814053]; GPR141 (IntAct) [PMID 32814053]; GPSM3 (IntAct) [PMID 32814053]; GTPBP1 (BioGRID) [PMID 29395067]; H3-5 (IntAct) [PMID 32814053]; HERC1 (BioGRID) [PMID 29395067]; HMGB2 (BioGRID) [PMID 35831314].
KIF1B interacts with HNF4A (BIND) [PMID 14988562]; HNRNPL (BioGRID) [PMID 28611215]; HOOK1 (BioGRID) [PMID 28718761, 29395067]; HOOK3 (BioGRID) [PMID 28718761, 29395067]; HOXA1 (IntAct) [PMID 32814053]; HOXC4 (IntAct) [PMID 32814053]; HSPA8 (BioGRID) [PMID 27684187, 32687490]; HSPBAP1 (IntAct) [PMID 32814053]; IFT20 (IntAct) [PMID 32814053]; IGF2BP2 (BioGRID) [PMID 29395067]; IGFBP4 (IntAct) [PMID 32814053]; IL16 (IntAct) [PMID 32814053]; ING5 (IntAct) [PMID 32814053]; IPO8 (BioGRID) [PMID 29395067]; IQCF2 (IntAct) [PMID 32814053]; IQUB (IntAct) [PMID 32814053]; ISCA2 (IntAct) [PMID 32814053]; ITGB1BP2 (IntAct) [PMID 32814053]; JMJD7 (IntAct) [PMID 32814053]; KBTBD4 (IntAct) [PMID 32814053]; KCNE3 (BioGRID) [PMID 33961781]; KCTD13 (IntAct) [PMID 32814053]; KCTD15 (IntAct) [PMID 32814053]; KCTD3 (IntAct/BioGRID) [PMID 27173435]; KDSR (IntAct) [PMID 32814053].
KIF1B interacts with KIAA0408 (IntAct) [PMID 32814053]; KIF13B (IntAct/BioGRID) [PMID 27173435, 29395067]; KIF1A (IntAct/BioGRID) [PMID 28514442, 32814053, 33961781]; KIF1C (IntAct/DIP/BioGRID) [PMID 20386726, 29395067, 33961781, 36931259]; KIFBP (IntAct/BioGRID) [PMID 28514442, 29395067, 33961781]; KLC2 (BioGRID) [PMID 35831314]; KLF15 (IntAct) [PMID 32814053]; KLF3 (IntAct) [PMID 32814053]; KLHL20 (IntAct) [PMID 32814053]; KRT222 (IntAct) [PMID 32814053]; KRT33B (IntAct) [PMID 32814053]; KRTAP13-3 (IntAct) [PMID 32814053]; KRTAP19-7 (IntAct) [PMID 32814053]; KRTAP8-1 (IntAct) [PMID 32814053]; KSR1 (IntAct/BioGRID) [PMID 27173435]; LAMTOR5 (IntAct/BioGRID) [PMID 23414517]; LASP1 (IntAct) [PMID 32814053]; LCA5L (IntAct) [PMID 32814053]; LCE1B (IntAct) [PMID 32814053]; LENG8 (IntAct) [PMID 32814053]; LHX8 (IntAct) [PMID 32814053]; LNX2 (IntAct) [PMID 32814053]; LOXL4 (IntAct) [PMID 32814053]; LPIN1 (IntAct) [PMID 32814053]; LPXN (BioGRID) [PMID 33961781].
KIF1B interacts with LRFN1 (IntAct/BioGRID) [PMID 27173435]; MAGEA1 (IntAct/BioGRID) [PMID 26496610]; MAGI1 (IntAct/BioGRID) [PMID 12097473, 29395067]; MALT1 (IntAct) [PMID 32814053]; MAP3K5 (IntAct) [PMID 32814053]; MAPRE1 (BioGRID) [PMID 34079125]; MAPRE3 (BioGRID) [PMID 34079125]; MAST3 (IntAct/BioGRID) [PMID 27173435]; MAX (IntAct) [PMID 32814053]; MBIP (IntAct) [PMID 32814053]; MECOM (IntAct) [PMID 32814053]; METTL27 (IntAct) [PMID 32814053]; MEX3B (BioGRID) [PMID 29395067]; MIF4GD (BioGRID) [PMID 29395067]; MIS18A (IntAct) [PMID 32814053]; MLC1 (IntAct) [PMID 32814053]; MLST8 (IntAct) [PMID 32814053]; MOV10 (BioGRID) [PMID 29395067]; MPND (IntAct) [PMID 32814053]; MPP7 (BioGRID) [PMID 29395067]; MRFAP1 (IntAct) [PMID 32814053]; MRFAP1L1 (IntAct) [PMID 32814053]; MSRB3 (IntAct) [PMID 32814053]; MYH9 (DIP) [PMID 20386726]; MYNN (IntAct) [PMID 32814053].
KIF1B interacts with MYO1C (DIP) [PMID 20386726]; NDUFS1 (IntAct) [PMID 32814053]; NEBL (IntAct) [PMID 32814053]; NGEF (IntAct) [PMID 32814053]; NHLRC2 (IntAct) [PMID 32814053]; NINL (IntAct/BioGRID) [PMID 26638075, 28718761]; NR1D2 (IntAct) [PMID 32814053]; NSMCE2 (IntAct) [PMID 32814053]; NSMF (IntAct) [PMID 32814053]; NUDT1 (IntAct) [PMID 32814053]; NUFIP2 (IntAct) [PMID 32814053]; NUP93 (DIP) [PMID 20386726]; NVL (IntAct) [PMID 32814053]; ODF2 (IntAct) [PMID 32814053]; OIP5 (IntAct) [PMID 32814053]; OTUB1 (IntAct) [PMID 32814053]; OTUD7B (IntAct) [PMID 32814053]; PAFAH1B1 (BioGRID) [PMID 34079125]; PARD6A (IntAct/BioGRID) [PMID 26496610]; PARK7 (IntAct) [PMID 23831022]; PARP11 (IntAct) [PMID 32814053]; PATJ (HPRD) [PMID 16637659]; PATZ1 (IntAct) [PMID 32814053]; PCBP1 (BioGRID) [PMID 27684187]; PCM1 (BioGRID) [PMID 34079125].
KIF1B interacts with PCMT1 (IntAct) [PMID 32814053]; PCMTD2 (IntAct) [PMID 32814053]; PDF (IntAct/BioGRID) [PMID 28514442, 33961781]; PELO (IntAct) [PMID 32814053]; PER1 (IntAct) [PMID 32814053]; PERP (IntAct) [PMID 32814053]; PEX14 (BioGRID) [PMID 34079125]; PGLYRP3 (IntAct) [PMID 32814053]; PGM1 (IntAct/BioGRID) [PMID 23414517]; PHF5A (IntAct) [PMID 32814053]; PHLDB2 (DIP) [PMID 20386726]; PIAS1 (IntAct) [PMID 32814053]; PIK3C3 (BioGRID) [PMID 23569248]; PIP4K2C (BioGRID) [PMID 35831314]; PIPSL (BioGRID) [PMID 33961781]; PKNOX1 (IntAct) [PMID 35914814]; PLEKHA4 (BioGRID) [PMID 31091453]; PLEKHB1 (IntAct) [PMID 32814053]; PLEKHG4 (IntAct) [PMID 32814053]; PLEKHG7 (IntAct) [PMID 32814053]; PLIN2 (IntAct) [PMID 32814053]; PLOD1 (IntAct/BioGRID) [PMID 28514442, 33961781]; PLPPR1 (IntAct) [PMID 32814053]; PNMA2 (BioGRID) [PMID 33961781]; POC5 (IntAct) [PMID 32814053].
KIF1B interacts with POLR2C (BioGRID) [PMID 34079125]; POLR3F (IntAct) [PMID 32814053]; POMP (IntAct/BioGRID) [PMID 23414517]; PPP4R1 (IntAct/BioGRID) [PMID 28514442, 33961781]; PRKAB2 (IntAct) [PMID 32814053]; PRPH (BioGRID) [PMID 34079125]; PRPS1 (IntAct) [PMID 32814053]; PRPS2 (IntAct) [PMID 32814053]; PRRC2A (BioGRID) [PMID 29395067]; PSMA6 (BioGRID) [PMID 35831314]; PSMA7 (BioGRID) [PMID 35831314]; PSMB8 (IntAct) [PMID 32814053]; PSMC3 (IntAct/BioGRID) [PMID 26186194, 28514442]; PTPRE (IntAct/BioGRID) [PMID 28330616]; PURG (BioGRID) [PMID 33961781]; QARS1 (IntAct) [PMID 32814053]; RAB4A (BioGRID) [PMID 34079125]; RAB9A (BioGRID) [PMID 34079125]; RAI2 (IntAct) [PMID 32814053]; RANBP2 (DIP) [PMID 20386726]; RANGAP1 (DIP) [PMID 20386726]; RBM14 (IntAct) [PMID 32814053]; RBM7 (IntAct/BioGRID) [PMID 26496610]; RCOR3 (IntAct) [PMID 32814053]; RET (BioGRID) [PMID 34079125].
KIF1B interacts with RHBDD2 (IntAct) [PMID 32814053]; RIGI (BioGRID) [PMID 32513696]; RNASEH2C (IntAct) [PMID 32814053]; RNF10 (IntAct) [PMID 32814053]; RNF138 (IntAct) [PMID 32814053]; RNF183 (IntAct) [PMID 32814053]; RNF208 (IntAct) [PMID 32814053]; RPS15A (IntAct) [PMID 32814053]; RPSA (IntAct) [PMID 32814053]; RSPH1 (IntAct) [PMID 35914814]; RTKN (IntAct/BioGRID) [PMID 27173435]; RUSC1-AS1 (IntAct) [PMID 32814053]; RYBP (IntAct) [PMID 32814053]; SAMD3 (IntAct) [PMID 32814053]; SAMD7 (IntAct) [PMID 32814053]; SCRIB (BioGRID) [PMID 33961781]; SDC2 (IntAct) [PMID 32814053]; SDCBP (IntAct) [PMID 32814053]; SEC24A (BioGRID) [PMID 22863883]; SEMA4G (IntAct) [PMID 32814053]; SFN (IntAct/BioGRID) [PMID 35831314, 36931259]; SH3KBP1 (IntAct) [PMID 32814053]; SH3PXD2A (IntAct/BioGRID) [PMID 27173435]; SHFL (IntAct) [PMID 32814053]; SHLD1 (IntAct) [PMID 32814053].
KIF1B interacts with SHOX2 (IntAct) [PMID 32814053]; SIAH1 (IntAct/BioGRID) [PMID 25416956]; SKIL (IntAct) [PMID 32814053]; SLC3A2 (IntAct) [PMID 32814053]; SLC6A13 (IntAct) [PMID 32814053]; SMC6 (IntAct/BioGRID) [PMID 26496610]; SNAPC3 (IntAct) [PMID 32814053]; SNTA1 (HPRD) [PMID 16637659]; SNW1 (IntAct) [PMID 32814053]; SPAG8 (IntAct) [PMID 32814053]; SPMIP4 (IntAct) [PMID 32814053]; SPPL2B (IntAct) [PMID 32814053]; SPRED2 (IntAct) [PMID 32814053]; SPRY4 (IntAct) [PMID 32814053]; SPSB2 (IntAct) [PMID 32814053]; SPTBN1 (BioGRID) [PMID 35831314]; SRGAP2 (IntAct/BioGRID) [PMID 27173435]; STAM2 (IntAct) [PMID 32814053]; STARD13 (BIND/IntAct/BioGRID/HPRD) [PMID 14697242]; STRAP (BioGRID) [PMID 29395067]; SUMF2 (IntAct) [PMID 32814053]; SYNC (IntAct) [PMID 32814053]; SYT16 (IntAct) [PMID 32814053]; TADA2B (IntAct) [PMID 32814053]; TASOR2 (IntAct) [PMID 32814053].
KIF1B interacts with TBCD (BioGRID) [PMID 35831314]; TCEAL8 (IntAct) [PMID 32814053]; TCF25 (IntAct) [PMID 32814053]; TDG (IntAct) [PMID 32814053]; TDRD3 (BioGRID) [PMID 29395067]; TDRD7 (BioGRID) [PMID 29395067]; TEN1 (IntAct) [PMID 32814053]; TENT5B (IntAct) [PMID 32814053]; TEX19 (IntAct) [PMID 32814053]; TEX9 (BioGRID) [PMID 29395067]; TFCP2 (IntAct) [PMID 20195357]; TGM2 (IntAct) [PMID 32814053]; THOC2 (IntAct/BioGRID) [PMID 26496610]; TIMM17B (IntAct) [PMID 32814053]; TMEM61 (IntAct) [PMID 32814053]; TMTC1 (IntAct) [PMID 32814053]; TMUB2 (IntAct) [PMID 32814053]; TOP3B (BioGRID) [PMID 29395067]; TRAK2 (IntAct/BioGRID) [PMID 26186194, 28514442, 33961781]; TRIM16 (BioGRID) [PMID 35831314]; TRIM23 (IntAct) [PMID 32814053]; TRIM35 (IntAct) [PMID 32814053]; TRIM36 (BioGRID) [PMID 34079125]; TRIM55 (IntAct/BioGRID) [PMID 31391242]; TRIM67 (BioGRID) [PMID 36215168].
KIF1B interacts with TRIM69 (IntAct) [PMID 32814053]; TRIM9 (IntAct) [PMID 32814053]; TSC1 (IntAct) [PMID 32814053]; TSC22D4 (IntAct) [PMID 32814053]; TUBA4A (BioGRID) [PMID 34079125]; TUBB6 (IntAct) [PMID 32814053]; TUBGCP4 (IntAct) [PMID 32814053]; TULP2 (IntAct/BioGRID) [PMID 28514442]; TUT7 (IntAct) [PMID 32814053]; UBAC1 (IntAct) [PMID 32814053]; UBAC2 (IntAct) [PMID 32814053]; UBE2E3 (IntAct) [PMID 32814053]; UBE2I (IntAct/BioGRID) [PMID 26496610]; UBE2V1 (IntAct) [PMID 32814053]; UBXN1 (IntAct) [PMID 32814053]; UPF1 (BioGRID) [PMID 29395067]; USP2 (IntAct) [PMID 32814053]; VDAC2 (IntAct) [PMID 32814053]; VHL (IntAct) [PMID 32814053]; VIPAS39 (IntAct/BioGRID) [PMID 28514442, 33961781]; VIRMA (BioGRID) [PMID 29507755]; VPS26B (IntAct/BioGRID) [PMID 26496610]; VPS33B (IntAct/BioGRID) [PMID 28514442, 33961781]; VPS37A (IntAct) [PMID 32814053]; VSX2 (IntAct) [PMID 32814053].
KIF1B interacts with WDR77 (IntAct) [PMID 32814053]; WDR83 (IntAct) [PMID 32814053]; WTAP (IntAct) [PMID 32814053]; WWOX (IntAct) [PMID 32814053]; YPEL5 (IntAct/BioGRID) [PMID 26496610]; YTHDF2 (BioGRID) [PMID 29395067]; YWHAB (IntAct/BioGRID) [PMID 24255178, 28514442, 29395067, 33961781, 35271311, 36931259]; YWHAE (IntAct/BioGRID) [PMID 17979178, 29395067, 35271311, 36931259]; YWHAG (IntAct/BioGRID/HPRD) [PMID 15324660, 17353931, 28514442, 29395067, 33961781, 35271311 and 1 more]; YWHAH (IntAct/BioGRID) [PMID 17979178, 26496610, 28514442, 29395067, 33961781, 35271311 and 1 more]; YWHAQ (IntAct/BioGRID) [PMID 28514442, 29395067, 33961781, 35271311, 36931259]; YWHAZ (IntAct/BioGRID) [PMID 28514442, 29395067, 33961781, 35271311, 36931259]; ZBTB21 (IntAct/BioGRID) [PMID 27173435]; ZBTB24 (IntAct) [PMID 32814053]; ZC2HC1C (IntAct) [PMID 32814053]; ZKSCAN8 (IntAct) [PMID 32814053]; ZNF180 (IntAct) [PMID 32814053]; ZNF217 (BioGRID) [PMID 27684187]; ZNF366 (IntAct) [PMID 32814053]; ZNF436 (IntAct) [PMID 32814053]; ZNF444 (IntAct) [PMID 32814053]; ZNF488 (IntAct) [PMID 32814053]; ZNF497 (IntAct) [PMID 32814053]; ZNF524 (IntAct) [PMID 32814053]; ZNF57 (IntAct) [PMID 32814053].
KIF1B interacts with ZNF572 (IntAct) [PMID 32814053]; ZNF641 (IntAct) [PMID 32814053]; ZNF670 (IntAct) [PMID 32814053]; ZNF829 (IntAct) [PMID 32814053]; ZRSR2P1 (IntAct) [PMID 32814053]; ZSCAN26 (IntAct/BioGRID) [PMID 26496610]; ZSCAN9 (IntAct) [PMID 32814053]; ZXDC (IntAct) [PMID 32814053].